Organism: Gallus gallus
Source: miEAA, miRBase Seed family mature

microRNAs (1):
gga-miR-2126

microRNA set: GCGGCGC
